Disease: anterior ischemic optic neuropathy
Species: Caenorhabditis elegans
Database: Alliance of Genome Resources disease annotations
Description: Ischemic injury to the OPTIC NERVE which usually affects the OPTIC DISK (optic neuropathy, anterior ischemic) and less frequently the retrobulbar portion of the nerve (optic neuropathy, posterior ischemic). The injury results from occlusion of arterial blood supply which may result from TEMPORAL ARTERITIS; ATHEROSCLEROSIS; COLLAGEN DISEASES; EMBOLISM; DIABETES MELLITUS; and other conditions. The disease primarily occurs in the sixth decade or later and presents with the sudden onset of painless and usually severe monocular visual loss. Anterior ischemic optic neuropathy also features optic disk edema with microhemorrhages. The optic disk appears normal in posterior ischemic optic neuropathy. (Glaser, Neuro-Ophthalmology, 2nd ed, p135)
Identifier: DOID:12010
Synonyms: ischemic optic neuropathies; ischemic optic neuropathy; optic nerve ischemia; posterior ischemic optic neuropathy
Parent terms: is a vascular disease; is a optic nerve disease
Child terms with annotated genes: non-arteritic anterior ischemic optic neuropathy (3)
Evidence codes: IEA electronic annotation

Associated genes (1):
- bec-1 (Beclin homolog): marker via orthology, IEA based on Becn1 (Rno)

Further genes annotated to more specific terms (3):
acn-1, mthf-1, pat-3
